Transcription factor: ZNF324B (zinc finger protein 324B)
Species: Homo sapiens
Database: ChEA3 tissue library, hematopoietic
Content: genes co-expressed with the factor in samples of this tissue

Co-expressed genes (300):
ELK2AP, IGLV3-4, AC004870.5, HINT3, SNX18P14, IGLCOR22-2, RP11-677O4.4, HNRNPABP1, MAPKAPK5P1, PCMTD1P1, OR4F16, OR4F29, CNOT7P2, CTC1, HES7, CTB-60B18.22, KCNK16, MEIOSIN, ACTR3BP3, RP11-702C7.2, RAC1P9, OPN1MW3, AC064850.4, CYP2G2P, EXOC7P1,
RP11-451H23.2, ASS1P5, RP11-707M1.1, IFNL4, RPL12P23, CEACAM18, SNRPGP2, HMGB4, RPL12P34, RP4-799P18.5, RP11-748H22.1, AC073150.6, TUBA3C, DUX4L45, CTB-54O9.9, RP13-582O9.6, PGLYRP2, ARL6IP1P2, RP11-500M8.6, RNASEH1P1, ZNF280A, RTL3, RP11-69H7.2, CTC-534B23.1, NEFHP1,
OR51A5P, TMEM107, ALOX12P1, TMC5, SOX8, GATA5, GFY, GBP1P1, LA16C-60G3.7, SFTPC, CFAP157, RP5-874C20.7, ZNF75A, SCAND3, KLF14, EMX2, SLC25A48, TAGLN2P1, HBZP1, PES1P1, H2AC25, NTMT2, SLC16A11, AC024067.1, RP5-875O13.6,
ABC13-47488600E17.1, RP11-9E13.4, PPM1N, NF1P8, OXCT2, ST13P2, CACNA1E, BATF2, FOXD4L4, ANHX, SOWAHB, RP11-438L7.3, UBTFL9, LMO3, CACNA1I, RP11-320A16.1, KLHL4, QRFP, CELF5, SIAE, ADAMTS18, KLHL25, DPP9, SAMD13, AADACL3,
FGF18, WDR74, CSKMT, RPS3AP46, ADRB1, AC006014.7, SCUBE1, H3C9P, PCMTD1P2, RP11-436M15.1, GRIA4, RBP3, ZNF66, AC091493.1, CTC-559E9.12, FARSBP1, FLRT1, CFAP99, RP4-539M6.18, CACNG7, AJM1, CALB2, DNAAF19, CHEK2P2, HMGN1P14,
AP004290.1, AC004556.1, EFR3B, GM2AP2, RP11-536P16.5, UBTFL11, LHX8, RPL3P8, SEC63P2, PCDHA11, MDGA2, SLC22A8, RGS7BP, CT62, PNKDP1, NOP56, DSCAML1, GCM1, F8A2, SNHG32, SORCS2, SDC3, RPL13P6, PCDHB10, PHB2,
TAS1R3, IL1RAPL1, BRAT1, PAK5, RBFOX1, NXF2B, EXTL1, SEMA4G, RCC1, ASS1P12, ST13P18, SCRIB, ADAM20P3, ATAD3A, PFAS, HOXC9, ESRRA, RPSAP39, COL5A3, MTCO3P39, PCNX2, NDUFS7, LRRC4B, HTATSF1P1, KHSRP,
ARHGAP44, EIF4A1, PFDN6, BLTP3A, YAP1P1, RP11-540D14.8, ENPP1, FAM50B, RP11-528A10.1, POLD1, MTHFD2P1, DNAJB12, EPOP, CCDC106, EIF4G1, RP11-756P10.3, PSG2, NELFB, CAMKV, POM121L9P, ORMDL3, PAX9, C12orf57, RYR1, CLPTM1,
SH3BP5L, SLC35G6, PSMD3, KRTAP5-4, TRIM28, TFAP2C, GLI1, ROR1, FASTKD4, SLC4A2, CELF4, NUTM2A, CDKL1, API5P1, NACC1, HIGD1AP18, NOVA1, VENTXP3, RANBP1, H2AX, SLC6A10P, FASN, DPP6, TTLL12, RP11-81M19.1,
ZBTB12, MAZ, KB-1683C8.1, SPATA31H1, MAP2K2, GAL, RPS2, GPR35, PCYT2, FBXL19, SYCP3, MAPKBP1, TELO2, OR51G2, DCDC2B, ECI1, CLUH, HIRA, PCDH17, RPS2P45, MRPL12, MMP23B, FGFR3, FCGR2A, GPR85,
BLTP2, PTBP1, RP11-43P5.1, POU2F3, BOP1, SLC7A1, OR1B1, LMNB2, VARS1, MTA1, RP4-552O12.1, ATP5F1AP3, U2AF2, USF1, WDR5, PRPF19, TRAF7, PRRC2A, DGCR2, SCAF1, CICP16, H2AC12, LMNB1, PPP6R1, LRP5,
SND1, H3C15, H3C14, TMEM250, PCDHGA11, EEF2, IPO4, ANO7L1, ASPNAT, RABGGTB, SDF4, CHTF8, HNRNPL, SREBF2, KNCN, NOP9, NIFKP4, U91328.2, OPRK1, ZNF777, RP11-108O10.8, ZNF768, SMIM13, ICAM5, USP5
